# ALISPORIVIR

Organism: Homo sapiens
Source: Probes & Drugs

Targets (11):
- ABCB1 (ATP binding cassette subfamily B member 1): cellular pActivity 6.23
- ABCB11 (ATP binding cassette subfamily B member 11): cellular pActivity 6.96
- ABCC2 (ATP binding cassette subfamily C member 2): cellular pActivity 4.75
- ABCG2 (ATP binding cassette subfamily G member 2 (JR blood group)): cellular pActivity 5.6
- CAMLG (calcium modulating ligand): inhibitor
- NS5B: cellular pActivity 7.8
- PPIA (peptidylprolyl isomerase A): inhibitor; biochemical pActivity 8.38; drug target
- PPIB (peptidylprolyl isomerase B): biochemical pActivity 9.0
- PPIF (peptidylprolyl isomerase F): biochemical pActivity 9.0
- SLCO1B1 (solute carrier organic anion transporter family member 1B1): cellular pActivity 6.42
- SLCO1B3 (solute carrier organic anion transporter family member 1B3): cellular pActivity 6.66
